MP_ABNORMAL_CIRCULATING_PHENYLALANINE_LEVEL
Mus musculus, MSigDB 2026.2.Mm, Mammalian Phenotype Ontology

aberrant concentration in the blood of phenylalanine (2-amino-3-phenylpropanoic acid), an aromatic amino acid that is alanine in which one of the methyl hydrogens is substituted by a phenyl group; it is an essential alpha-amino acid and the precursor of tyrosine, the monoamine neurotransmitters dopamine, norepinephrine and epinephrine, and the skin pigment melanin

Exact source: MP:0030669

Members (8):
Atp8a2, Dnajc12, Hnf1a, Ndufs4, Oat, Pah, Pcbd1, Spr
